Organism: Drosophila melanogaster
Source: Alliance of Genome Resources disease annotations
Evidence codes: IEA electronic annotation

Associated genes (1):
- D (Dichaete): implicated via orthology, IEA based on SOX2 (Hsa)

Disease: syndromic microphthalmia 3
A syndromic microphthalmia characterized by clinical anophthalmia or microphthalmia, with various extraocular symptoms that has material basis in heterozygous mutation in the SOX2 gene on chromosome 3q26.33.
Identifier: DOID:0111801
Synonyms: AEG syndrome; anophthalmia/microphthalmia-esophageal atresia syndrome; anophthalmia, cinical, with associated anomalies; anophthalmia clinical with associated anomalies; anophthalmia-esophageal-genital syndrome; anophthalmia microphthalmia esophageal atresia
Parent terms: is a autosomal dominant disease; is a syndromic microphthalmia; is a esophageal atresia; is a Nervous System Malformations
